keratosis follicularis
Homo sapiens, Alliance of Genome Resources disease annotations

An autosomal dominantly inherited skin disorder characterized by warty malodorous papules that coalesce into plaques. It is caused by mutations in the ATP2A2 gene encoding SERCA2 protein, one of the SARCOPLASMIC RETICULUM CALCIUM-TRANSPORTING ATPASES. The condition is similar, clinically and histologically, to BENIGN FAMILIAL PEMPHIGUS, another autosomal dominant skin disorder. Both diseases have defective calcium pumps (CALCIUM-TRANSPORTING ATPASES) and unstable desmosomal adhesion junctions (DESMOSOMES) between KERATINOCYTES.

Identifier: DOID:2734
Synonyms: acantholytic dyskeratotic epidermal nevi; Acantholytic Dyskeratotic Epidermal Nevus; DAR; Darier's Disease; Darier disease; Dariers Disease
Parent terms: is a keratosis; is a Genetic Skin Diseases
Child terms with annotated genes: keratosis follicularis spinulosa decalvans (2)
Evidence codes: IAGP association of genotype and phenotype; IEA electronic annotation; IEP expression pattern

Associated genes (2):
- ATP2A2 (ATPase sarcoplasmic/endoplasmic reticulum Ca2+ transporting 2): implicated via orthology, IEA based on Atp2a2 (Mmu) | implicated, IAGP PMID:10080178; IAGP
- ANXA1 (annexin A1): marker, IEP PMID:8919037

Further genes annotated to more specific terms (2):
MBTPS2, GNPNAT1
